Organism: Xenopus tropicalis
Source: Gene Ontology annotations
Aspect: biological process
Evidence codes: IBA biological aspect of ancestor

Genes annotated directly (1):
- fah (fumarylacetoacetate hydrolase (fumarylacetoacetase)): involved in, IBA

GO term: homogentisate catabolic process
The chemical reactions and pathways resulting in the breakdown of homogentisate.
Identifier: GO:1902000
Synonyms: homogentisate breakdown; homogentisate catabolism; homogentisate degradation
Parent terms: is a phenol-containing compound catabolic process; is a benzene-containing compound metabolic process; is a monocarboxylic acid catabolic process
